# Spns1 (SPNS lysolipid transporter 1, lysophospholipid)

Organism: Mus musculus
Source: TransmiR v3, ChIP-seq

Level 1: binding at a predicted promoter (54):
mmu-mir-1946b, mmu-mir-5627, mmu-mir-12188, mmu-mir-1945, mmu-mir-1947, mmu-mir-6994, mmu-mir-705, mmu-mir-5615-1, mmu-mir-6922, mmu-mir-5136, mmu-mir-5615-2, mmu-mir-207, mmu-mir-1271, mmu-mir-26b, mmu-mir-1843a, mmu-mir-30c-1, mmu-mir-3960, mmu-mir-6951, mmu-mir-6963, mmu-mir-6921, mmu-mir-7075, mmu-mir-2861, mmu-mir-695, mmu-mir-5119, mmu-mir-7659,
mmu-mir-701, mmu-mir-30e, mmu-mir-7054, mmu-mir-688, mmu-mir-1966, mmu-mir-103-2, mmu-mir-342, mmu-mir-7089, mmu-mir-6998, mmu-mir-107, mmu-mir-718, mmu-mir-7227, mmu-mir-301a, mmu-mir-7675, mmu-mir-7670, mmu-mir-12197, mmu-mir-3569, mmu-mir-3058, mmu-mir-1898, mmu-mir-7079, mmu-mir-101c, mmu-mir-6911, mmu-mir-7073, mmu-mir-7087, mmu-mir-6904,
mmu-mir-6939, mmu-mir-6976, mmu-mir-345, mmu-mir-149

Level 2: binding at a promoter supported by high-throughput data (80):
mmu-let-7a-1 mmu-let-7d mmu-let-7f-1 mmu-mir-103-1 mmu-mir-1191a mmu-mir-1306 mmu-mir-148b mmu-mir-1843b mmu-mir-186 mmu-mir-1893 mmu-mir-1902 mmu-mir-1981 mmu-mir-1982 mmu-mir-1b mmu-mir-29b-2 mmu-mir-29c mmu-mir-3060 mmu-mir-3068 mmu-mir-3084-2 mmu-mir-3091 mmu-mir-32 mmu-mir-3474 mmu-mir-3535 mmu-mir-3572 mmu-mir-3618
mmu-mir-5046 mmu-mir-5132 mmu-mir-5618 mmu-mir-6516 mmu-mir-677 mmu-mir-686 mmu-mir-6898 mmu-mir-6900 mmu-mir-6905 mmu-mir-6907 mmu-mir-6914 mmu-mir-6915 mmu-mir-6920 mmu-mir-693 mmu-mir-6931 mmu-mir-6932 mmu-mir-6933 mmu-mir-6942 mmu-mir-6943 mmu-mir-6947 mmu-mir-6958 mmu-mir-6964 mmu-mir-6986 mmu-mir-7013 mmu-mir-7019
mmu-mir-7021 mmu-mir-7024 mmu-mir-7033 mmu-mir-7038 mmu-mir-7057 mmu-mir-7060 mmu-mir-7065 mmu-mir-7067 mmu-mir-7069 mmu-mir-7118 mmu-mir-7119 mmu-mir-719 mmu-mir-7219 mmu-mir-7231 mmu-mir-744 mmu-mir-7578 mmu-mir-7650 mmu-mir-7652 mmu-mir-7654 mmu-mir-7663 mmu-mir-7664 mmu-mir-7669 mmu-mir-7672 mmu-mir-7674 mmu-mir-7682
mmu-mir-7a-1 mmu-mir-8097 mmu-mir-8106 mmu-mir-8112 mmu-mir-872
